abductor hyohyoid
Danio rerio, ZFIN single-gene phenotypes, by affected structure or process

Hyoid muscle that originates at the first branchiostegal ray and inserts in the mesial aponeurosis, meeting its contralateral counterpart.  The abductor hyohyoid is responsible for expansion of the branchiostegal membrane.

Identifier: ZFA:0000462
Synonyms: abductors hyohyoid; hyohyoideus abductor
Parent terms: is a hyoid muscle; part of hyohyoideus
Aspect: zebrafish anatomy

Genes whose perturbation gives this phenotype (3):
- artnb (artemin b): (has fewer parts of type skeletal muscle cell) WT + MO1-artnb ZDB-PUB-110517-3
- ret (ret proto-oncogene receptor tyrosine kinase): (has fewer parts of type skeletal muscle cell) ret<hu2846/hu2846> ZDB-PUB-110517-3
- gfra3 (GDNF family receptor alpha 3): (lacks parts or has fewer parts of type skeletal muscle cell) gfra3<hh024/hh024> ZDB-PUB-110517-3
